# BODY MASS INDEX X AGE INTERACTION

Organism: Homo sapiens
Source: Enrichr library GWAS Catalog 2025
Set type: genes mapped to variants associated with a trait
Resource: https://www.ebi.ac.uk/gwas

Genes (37):
- ACP1 (acid phosphatase 1)
- ALKAL2 (ALK and LTK ligand 2)
- APOC1 (apolipoprotein C1)
- APOE (apolipoprotein E)
- BCAM (basal cell adhesion molecule (Lutheran blood group))
- BCL3 (BCL3 transcription coactivator)
- BLOC1S3 (biogenesis of lysosomal organelles complex 1 subunit 3)
- CBLC (Cbl proto-oncogene C)
- CEACAM20 (CEA cell adhesion molecule 20)
- CKM (creatine kinase, M-type)
- CLASRP (CLK4 associating serine/arginine rich protein)
- CLPTM1 (CLPTM1 regulator of GABA type A receptor forward trafficking)
- CRYZ (crystallin zeta)
- ERCC1 (ERCC excision repair 1, endonuclease non-catalytic subunit)
- ERICH3 (glutamate rich 3)
- EXOC3L2 (exocyst complex component 3 like 2)
- FPGT (fucose-1-phosphate guanylyltransferase)
- FPGT-TNNI3K (FPGT-TNNI3K readthrough)
- GEMIN7 (gem nuclear organelle associated protein 7)
- IGSF23 (immunoglobulin superfamily member 23)
- KLC3 (kinesin light chain 3)
- LRRIQ3 (leucine rich repeats and IQ motif containing 3)
- MARK4 (microtubule affinity regulating kinase 4)
- MC4R (melanocortin 4 receptor)
- NECTIN2 (nectin cell adhesion molecule 2)
- PMAIP1 (phorbol-12-myristate-13-acetate-induced protein 1)
- PPP1R37 (protein phosphatase 1 regulatory subunit 37)
- PVR (PVR cell adhesion molecule)
- RELB (RELB proto-oncogene, NF-kB subunit)
- SH3YL1 (SH3 and SYLF domain containing 1)
- SNTG2 (syntrophin gamma 2)
- TMEM18 (transmembrane protein 18)
- TNNI3K (TNNI3 interacting kinase)
- TOMM40 (translocase of outer mitochondrial membrane 40)
- TYW3 (tRNA-yW synthesizing protein 3 homolog)
- ZNF180 (zinc finger protein 180)
- ZNF229 (zinc finger protein 229)
